# BIOCARTA_41BB_PATHWAY

Organism: Rattus norvegicus
Source: MSigDB C2, Enrichment Map gene sets
Note: members projected from human orthologs

Genes (16):
- Nfkbia (NFKB inhibitor alpha)
- Nfkb1 (nuclear factor kappa B subunit 1)
- Tnfrsf9 (TNF receptor superfamily member 9)
- Traf2 (Tnf receptor-associated factor 2)
- Atf2 (activating transcription factor 2)
- Mapk14 (mitogen activated protein kinase 14)
- Rela (RELA proto-oncogene, NF-kB subunit)
- Map4k5 (mitogen-activated protein kinase kinase kinase kinase 5)
- Map3k1 (mitogen-activated protein kinase kinase kinase 1)
- Ifng (interferon gamma)
- Chuk (component of inhibitor of nuclear factor kappa B kinase complex)
- Ikbkb (inhibitor of nuclear factor kappa B kinase subunit beta)
- Jun (Jun proto-oncogene, AP-1 transcription factor subunit)
- Mapk8 (mitogen-activated protein kinase 8)
- Il2 (interleukin 2)
- Il4 (interleukin 4)
